Organism: Danio rerio
Source: Gene Ontology annotations
Aspect: biological process
Evidence codes: IEA electronic annotation; IGI genetic interaction; IMP mutant phenotype

Genes annotated directly (17):
- hoxd13a (homeobox D13a): involved in, IEA
- gja1b (gap junction protein alpha 1b): acts upstream of or within, IMP PMID:28835471
- crbn (cereblon): involved in, IMP PMID:20223979
- lef1 (lymphoid enhancer binding factor 1): acts upstream of or within, IMP PMID:21862557
- lama5 (laminin subunit alpha 5): acts upstream of or within, IMP PMID:9007245
- fras1 (Fraser extracellular matrix complex subunit 1): acts upstream of or within, IMP PMID:9007245
- frem2a (FRAS1 related extracellular matrix 2a): acts upstream of or within, IMP PMID:9007245
- hoxa13a (homeobox A13a): acts upstream of or within, IGI with hoxa13b PMID:27533041; IGI with hoxa13b, hoxd13a PMID:27533041; IMP PMID:27533041 | involved in, IEA
- hmcn1 (hemicentin 1): acts upstream of or within, IMP PMID:9007245
- trim33 (tripartite motif containing 33): acts upstream of or within, IMP PMID:9007245
- and1 (actinodin1): acts upstream of or within, IGI with ZFIN:ZDB-MRPHLNO-100726-5, ZFIN:ZDB-MRPHLNO-100804-4 PMID:20574421
- tcf7 (transcription factor 7): acts upstream of or within, IMP PMID:18065431
- frem1a (Fras1 related extracellular matrix 1a): acts upstream of or within, IMP PMID:9007245
- rpz (rapunzel): acts upstream of or within, IMP PMID:17542649
- edar (ectodysplasin A receptor): acts upstream of or within, IMP PMID:24173565
- plod1a (procollagen-lysine, 2-oxoglutarate 5-dioxygenase 1a): acts upstream of or within, IMP PMID:21420398
- hoxa13b (homeobox A13b): acts upstream of or within, IGI with hoxa13b, hoxd13a PMID:27533041; IGI with hoxa13a PMID:27533041; IMP PMID:27533041 | involved in, IEA

Further genes annotated to more specific terms (65):
sp4 ext2 hnrnpul1l apc sp9 pdlim7 cdh2 ep300b sox9a dlx5a fgfr1a sp8b pax1b tbx4 osr2 hmcn2 hand2 elf3 smyd2a fgfr2 uba2 bhlha9 foxc1a fndc3a kcnj13
aldh7a1 evx1 pi4k2b rspo3 extl3 tll1 chrd vav2 arl6 pi4kaa fibinb acvr1l grip2a col9a1c rarab sall1a sp3a rnf2 fbln1 megf6a med12 shha sec23a dlx6a kcnh2a
fgf16 shox hoxc8a irx1a osr1 smo tbx5a fgfr1b megf6b nipblb sp3b nipbla cul4a sp1 gdf5

GO term: fin development
The process whose specific outcome is the progression of a fin over time, from its formation to the mature structure.
Identifier: GO:0033333
Parent terms: is a appendage development
Child terms with annotated genes: fin morphogenesis (54); medial fin development (20); pectoral fin development (51); pelvic fin development (1)
